Relations of Homo sapiens TRIR in MSigDB transcription factor motif sets, through Pathway Commons

TRIR has its expression controlled by E2F1; EGR1; EGR2; EGR3; MYOD1; PAX4; SP1; TFDP1.